GO term: protein serine/threonine/tyrosine kinase activity
Species: Mus musculus
Database: Gene Ontology annotations
Description: Catalysis of the reactions: ATP + a protein serine = ADP + protein serine phosphate; ATP + a protein threonine = ADP + protein threonine phosphate; and ATP + a protein tyrosine = ADP + protein tyrosine phosphate.
Identifier: GO:0004712
Synonyms: dual-specificity kinase activity; dual-specificity protein kinase
Parent terms: is a protein kinase activity
Child terms with annotated genes: MAP kinase kinase activity (13)
Aspect: molecular function
Evidence codes: IBA biological aspect of ancestor; IDA direct assay; IEA electronic annotation; IMP mutant phenotype; ISO sequence orthology; TAS traceable author statement

Genes annotated directly (16):
- Acvr2b (activin receptor IIB): enables, IDA PMID:1326537
- Akt1 (Akt serine/threonine kinase 1): enables, IEA; ISO; ISO PMID:22797923
- Map2k1 (mitogen-activated protein kinase kinase 1): enables, TAS PMID:19565474
- Map2k2 (mitogen-activated protein kinase kinase 2): enables, TAS PMID:19565474
- Mapk8 (mitogen-activated protein kinase 8): enables, IMP (has input Pou5f1; directly negatively regulates DNA-binding transcription factor activity, RNA polymerase II-specific) PMID:29153991
- Mapk9 (mitogen-activated protein kinase 9): enables, IMP (has input Pou5f1; directly negatively regulates DNA-binding transcription factor activity, RNA polymerase II-specific) PMID:29153991
- Pdk4 (pyruvate dehydrogenase kinase, isoenzyme 4): enables, TAS PMID:10548532
- Prkaa2 (protein kinase, AMP-activated, alpha 2 catalytic subunit): enables, IEA; ISO PMID:22797923
- Prkaca (protein kinase, cAMP dependent, catalytic, alpha): enables, IEA; ISO PMID:22797923
- Prkcg (protein kinase C, gamma): enables, IEA; ISO PMID:22797923
- Rps6ka1 (ribosomal protein S6 kinase A1): enables, ISO PMID:22797923
- Rps6ka2 (ribosomal protein S6 kinase A2): enables, IEA; ISO PMID:22797923
- Rps6kb1 (ribosomal protein S6 kinase B1): enables, IDA (has input Mapkap1; part of negative regulation of TORC2 signaling) PMID:24161930; IEA; ISO PMID:22797923
- Sgk1 (serum/glucocorticoid regulated kinase 1): enables, IEA; ISO PMID:22797923
- Tnk2 (tyrosine kinase, non-receptor, 2): enables, IEA; ISO
- Ttk (Ttk protein kinase): enables, IDA PMID:1375325; IEA; IBA

Genes annotated directly: enables, IEA (12):
- Clk1 (CDC-like kinase 1)
- Clk2 (CDC-like kinase 2)
- Clk3 (CDC-like kinase 3)
- Clk4 (CDC like kinase 4)
- Dstyk (dual serine/threonine and tyrosine protein kinase)
- Dyrk1a (dual-specificity tyrosine phosphorylation regulated kinase 1a)
- Dyrk1b (dual-specificity tyrosine phosphorylation regulated kinase 1b)
- Dyrk2 (dual-specificity tyrosine phosphorylation regulated kinase 2)
- Dyrk3 (dual-specificity tyrosine phosphorylation regulated kinase 3)
- Dyrk4 (dual-specificity tyrosine phosphorylation regulated kinase 4)
- Tesk1 (testis specific protein kinase 1)
- Tesk2 (testis-specific kinase 2)

Further genes annotated to more specific terms (11):
Braf Map2k3 Map2k4 Map2k5 Map2k6 Map2k7 Map3k1 Map3k7 Pak3 Pbk Sbk2
